endoplasmic reticulum quality control compartment
Mus musculus, Gene Ontology annotations

A subcompartment of the endoplasmic reticulum in which proteins with improper or incorrect folding accumulate. Enzymes in this compartment direct proteins with major folding problems to translocation to the cytosol and degradation, and proteins with minor folding problems to the ER, to interact with chaperon proteins.

Identifier: GO:0044322
Synonyms: ER quality control compartment; ERQC
Parent terms: is a cellular anatomical structure; part of endoplasmic reticulum
Aspect: cellular component
Evidence codes: IBA biological aspect of ancestor; IDA direct assay; IEA electronic annotation; ISO sequence orthology

Genes annotated directly (13):
- Asgr2 (asialoglycoprotein receptor 2): located in, ISO
- Calr (calreticulin): located in, IDA (existence overlaps negative regulation of ERAD pathway) PMID:11408579
- Canx (calnexin): located in, IDA (existence overlaps negative regulation of ERAD pathway) PMID:11408579
- Derl1 (Der1-like domain family, member 1): located in, IDA PMID:23233672
- Edem2 (ER degradation enhancer, mannosidase alpha-like 2): located in, IEA
- Edem3 (ER degradation enhancer, mannosidase alpha-like 3): located in, IEA
- Eif2ak3 (eukaryotic translation initiation factor 2 alpha kinase 3): located in, IDA (existence overlaps endoplasmic reticulum unfolded protein response) PMID:17707796
- Ern2 (endoplasmic reticulum to nucleus signalling 2): located in, IDA (existence overlaps endoplasmic reticulum unfolded protein response) PMID:17707796
- Fbxo6 (F-box protein 6): is active in, IBA | located in, IDA PMID:21062743; IDA PMID:23233672
- Herpud1 (homocysteine-inducible, endoplasmic reticulum stress-inducible, ubiquitin-like domain member 1): located in, IDA (existence overlaps endoplasmic reticulum unfolded protein response) PMID:24478453
- Rhbdd1 (rhomboid domain containing 1): located in, IDA PMID:22795130
- Sec61b (SEC61 translocon subunit beta): located in, IDA (existence overlaps negative regulation of ERAD pathway) PMID:11408579; IDA (existence overlaps endoplasmic reticulum unfolded protein response) PMID:17707796; IEA; ISO
- Syvn1 (synovial apoptosis inhibitor 1, synoviolin): is active in, IBA | located in, IDA (existence overlaps endoplasmic reticulum unfolded protein response) PMID:17707796; IEA; ISO

Genes annotated directly: located in, IEA; ISO (4):
Erlec1, Man1b1, Sel1l, Edem1
